immunodeficiency 29
Rattus norvegicus, Alliance of Genome Resources disease annotations

A primary immunodeficiency disease characterized by undetectable IL12B secretion by leukocytes and increased susceptibility to intracellular bacterial infections that has material basis in homozygous or compound heterozygous mutation in the IL12B gene on chromosome 5q33.3.

Identifier: DOID:0111950
Synonyms: IL12B deficiency; IMD29; immunodeficiency 29, mycobacteriosis; Mendelian susceptibility to mycobacterial diseases due to complete IL12B deficiency; Mendelian susceptibility to mycobacterial diseases due to complete interleukin 12B deficiency; MSMD due to complete IL12B deficiency
Parent terms: is a autosomal recessive disease; is a primary immunodeficiency disease
Evidence codes: IEA electronic annotation

Associated genes (1):
- Il12b (interleukin 12B): implicated via orthology, IEA based on IL12B (Hsa)
